# resistance to chemicals: decreased (tebuconazole)

Organism: Saccharomyces cerevisiae S288C
Source: Saccharomyces Genome Database phenotype annotations

Genes whose perturbation gives this phenotype (111):
- ADP1 (putative ATP-dependent permease ADP1): null, homozygous diploid, competitive growth, sensitive at the IC50 concentration of tebuconazole relative to wt PMID:32919014
- ALD3 (aldehyde dehydrogenase (NAD(+)) ALD3): null, homozygous diploid, competitive growth, sensitive at the IC50 concentration of tebuconazole relative to wt PMID:32919014
- ALG12 (dolichyl-P-Man:Man(7)GlcNAc(2)-PP-dolichol alpha-1,6-mannosyltransferase): null, homozygous diploid, competitive growth, sensitive at the IC20 concentration of tebuconazole relative to wt PMID:32919014
- APL4 (AP-1 complex subunit gamma): null, homozygous diploid, competitive growth, sensitive at the IC10 concentration of tebuconazole relative to wt PMID:32919014
- APM1 (Apm1p): null, homozygous diploid, competitive growth, sensitive at the IC50 concentration of tebuconazole relative to wt PMID:32919014
- APS1 (Aps1p): null, homozygous diploid, competitive growth, sensitive at the IC20 concentration of tebuconazole relative to wt PMID:32919014
- ARC18 (Arc18p): null, homozygous diploid, competitive growth, sensitive at the IC50 concentration of tebuconazole relative to wt PMID:32919014
- ARH1 (NADPH-adrenodoxin reductase): null, heterozygous diploid, competitive growth, sensitive at the IC50 concentration of tebuconazole relative to wt PMID:32919014
- ARO2 (bifunctional chorismate synthase/riboflavin reductase): null, homozygous diploid, competitive growth, sensitive at the IC10 concentration of tebuconazole relative to wt PMID:32919014
- ATP25 (Atp25p): null, homozygous diploid, competitive growth, sensitive at the IC50 concentration of tebuconazole relative to wt PMID:32919014
- BAP2 (branched-chain amino acid permease BAP2): null, homozygous diploid, competitive growth, sensitive at the IC50 concentration of tebuconazole relative to wt PMID:32919014
- BSC1 (Bsc1p): null, homozygous diploid, competitive growth, sensitive at the IC20 concentration of tebuconazole relative to wt PMID:32919014
- BUD9 (Bud9p): null, homozygous diploid, competitive growth, sensitive at the IC50 concentration of tebuconazole relative to wt PMID:32919014
- CDC5 (polo kinase CDC5): null, heterozygous diploid, competitive growth, sensitive at the IC50 concentration of tebuconazole relative to wt PMID:32919014
- CNB1 (calcineurin regulatory subunit B): null, homozygous diploid, competitive growth, sensitive at the IC20 concentration of tebuconazole relative to wt PMID:32919014
- DOT1 (histone methyltransferase DOT1): null, homozygous diploid, competitive growth, sensitive at the IC50 concentration of tebuconazole relative to wt PMID:32919014
- ECM3 (putative ATPase ECM3): null, homozygous diploid, competitive growth, sensitive at the IC20 concentration of tebuconazole relative to wt PMID:32919014
- EMC2 (Emc2p): null, homozygous diploid, competitive growth, sensitive at the IC50 concentration of tebuconazole relative to wt PMID:32919014
- END3 (End3p): null, homozygous diploid, competitive growth, sensitive at the IC20 concentration of tebuconazole relative to wt PMID:32919014
- FIG1 (Fig1p): null, homozygous diploid, competitive growth, sensitive at the IC50 concentration of tebuconazole relative to wt PMID:32919014
- GSH2 (glutathione synthase): null, homozygous diploid, competitive growth, sensitive at the IC50 concentration of tebuconazole relative to wt PMID:32919014
- HEH2 (Heh2p): null, homozygous diploid, competitive growth, sensitive at the IC50 concentration of tebuconazole relative to wt PMID:32919014
- HOS1 (histone deacetylase): null, homozygous diploid, competitive growth, sensitive at the IC50 concentration of tebuconazole relative to wt PMID:32919014
- HRR25 (serine/threonine protein kinase HRR25): null, heterozygous diploid, competitive growth, sensitive at the IC50 concentration of tebuconazole relative to wt PMID:32919014
- HSF1 (stress-responsive transcription factor HSF1): null, heterozygous diploid, competitive growth, sensitive at the IC50 concentration of tebuconazole relative to wt PMID:32919014
- HXT4 (hexose transporter HXT4): null, homozygous diploid, competitive growth, sensitive at the IC10 concentration of tebuconazole relative to wt PMID:32919014
- IMG1 (mitochondrial 54S ribosomal protein bL19m IMG1): null, homozygous diploid, competitive growth, sensitive at the IC20 concentration of tebuconazole relative to wt PMID:32919014
- IMP21 (Imp21p): null, homozygous diploid, competitive growth, sensitive at the IC50 concentration of tebuconazole relative to wt PMID:32919014
- IOC4 (Ioc4p): null, homozygous diploid, competitive growth, sensitive at the IC50 concentration of tebuconazole relative to wt PMID:32919014
- IPI1 (Ipi1p): null, heterozygous diploid, competitive growth, sensitive at the IC50 concentration of tebuconazole relative to wt PMID:32919014
- KRE5 (Kre5p): null, heterozygous diploid, competitive growth, sensitive at the IC50 concentration of tebuconazole relative to wt PMID:32919014
- LAA2 (Laa2p): null, homozygous diploid, competitive growth, sensitive at the IC10 concentration of tebuconazole relative to wt PMID:32919014
- MAE1 (malate dehydrogenase (oxaloacetate-decarboxylating)): null, homozygous diploid, competitive growth, sensitive at the IC50 concentration of tebuconazole relative to wt PMID:32919014
- MCM4 (MCM DNA helicase complex subunit MCM4): null, heterozygous diploid, competitive growth, sensitive at the IC50 concentration of tebuconazole relative to wt PMID:32919014; null, homozygous diploid, competitive growth, sensitive at the IC50 concentration of tebuconazole relative to wt PMID:32919014
- MHR1 (mitochondrial 54S ribosomal protein mL67 MHR1): null, homozygous diploid, competitive growth, sensitive at the IC50 concentration of tebuconazole relative to wt PMID:32919014
- MIG3 (Mig3p): null, homozygous diploid, competitive growth, sensitive at the IC10 concentration of tebuconazole relative to wt PMID:32919014
- MIL1 (Mil1p): null, homozygous diploid, competitive growth, sensitive at the IC20 concentration of tebuconazole relative to wt PMID:32919014
- MIP1 (DNA-directed DNA polymerase gamma MIP1): null, homozygous diploid, competitive growth, sensitive at the IC50 concentration of tebuconazole relative to wt PMID:32919014
- MKK2 (putative mitogen-activated protein kinase kinase MKK2): null, homozygous diploid, competitive growth, sensitive at the IC50 concentration of tebuconazole relative to wt PMID:32919014
- MRP21 (mitochondrial 37S ribosomal protein bS21m MRP21): null, homozygous diploid, competitive growth, sensitive at the IC20 concentration of tebuconazole relative to wt PMID:32919014
- MRP8 (Mrp8p): null, homozygous diploid, competitive growth, sensitive at the IC50 concentration of tebuconazole relative to wt PMID:32919014
- MRPL33 (mitochondrial 54S ribosomal protein uL30m MRPL33): null, homozygous diploid, competitive growth, sensitive at the IC50 concentration of tebuconazole relative to wt PMID:32919014
- MRPL9 (mitochondrial 54S ribosomal protein uL3m MRPL9): null, homozygous diploid, competitive growth, sensitive at the IC50 concentration of tebuconazole relative to wt PMID:32919014
- MRPS5 (mitochondrial 37S ribosomal protein uS5m MRPS5): null, homozygous diploid, competitive growth, sensitive at the IC20 concentration of tebuconazole relative to wt PMID:32919014
- MRS1 (Mrs1p): null, homozygous diploid, competitive growth, sensitive at the IC50 concentration of tebuconazole relative to wt PMID:32919014
- MSD1 (aspartate--tRNA ligase MSD1): null, homozygous diploid, competitive growth, sensitive at the IC20 concentration of tebuconazole relative to wt PMID:32919014
- MTC2 (Mtc2p): null, homozygous diploid, competitive growth, sensitive at the IC50 concentration of tebuconazole relative to wt PMID:32919014
- MTC6 (Mtc6p): null, homozygous diploid, competitive growth, sensitive at the IC10 concentration of tebuconazole relative to wt PMID:32919014
- MTM1 (Mtm1p): null, homozygous diploid, competitive growth, sensitive at the IC50 concentration of tebuconazole relative to wt PMID:32919014
- MVB12 (ubiquitin-binding ESCRT-I subunit protein MVB12): null, homozygous diploid, competitive growth, sensitive at the IC20 concentration of tebuconazole relative to wt PMID:32919014
- NCB2 (negative cofactor 2 transcription regulator complex subunit NCB2): null, heterozygous diploid, competitive growth, sensitive at the IC50 concentration of tebuconazole relative to wt PMID:32919014
- NVJ3 (Nvj3p): null, homozygous diploid, competitive growth, sensitive at the IC50 concentration of tebuconazole relative to wt PMID:32919014
- OAF3 (Oaf3p): null, homozygous diploid, competitive growth, sensitive at the IC50 concentration of tebuconazole relative to wt PMID:32919014
- OAZ1 (Oaz1p): null, homozygous diploid, competitive growth, sensitive at the IC50 concentration of tebuconazole relative to wt PMID:32919014
- OSH2 (oxysterol-binding protein related protein OSH2): null, homozygous diploid, competitive growth, sensitive at the IC50 concentration of tebuconazole relative to wt PMID:32919014
- OSW2 (Osw2p): null, homozygous diploid, competitive growth, sensitive at the IC50 concentration of tebuconazole relative to wt PMID:32919014
- PBP4 (Pbp4p): null, homozygous diploid, competitive growth, sensitive at the IC20 concentration of tebuconazole relative to wt PMID:32919014
- PIS1 (CDP-diacylglycerol--inositol 3-phosphatidyltransferase): null, heterozygous diploid, competitive growth, sensitive at the IC50 concentration of tebuconazole relative to wt PMID:32919014
- PNG1 (peptide-N4-(N-acetyl-beta-glucosaminyl)asparagine amidase): null, homozygous diploid, competitive growth, sensitive at the IC50 concentration of tebuconazole relative to wt PMID:32919014
- POR1 (porin POR1): null, homozygous diploid, competitive growth, sensitive at the IC50 concentration of tebuconazole relative to wt PMID:32919014
- PRD1 (metalloendopeptidase): null, homozygous diploid, competitive growth, sensitive at the IC50 concentration of tebuconazole relative to wt PMID:32919014
- PRE5 (proteasome core particle subunit alpha 6): null, heterozygous diploid, competitive growth, sensitive at the IC10 concentration of tebuconazole relative to wt PMID:32919014
- PRP22 (DEAH-box ATP-dependent RNA helicase PRP22): null, heterozygous diploid, competitive growth, sensitive at the IC20 concentration of tebuconazole relative to wt PMID:32919014
- PSY4 (Psy4p): null, homozygous diploid, competitive growth, sensitive at the IC50 concentration of tebuconazole relative to wt PMID:32919014
- RAD16 (DNA repair protein RAD16): null, homozygous diploid, competitive growth, sensitive at the IC50 concentration of tebuconazole relative to wt PMID:32919014
- RCN1 (Rcn1p): null, homozygous diploid, competitive growth, sensitive at the IC20 concentration of tebuconazole relative to wt PMID:32919014
- RGP1 (Rgp1p): null, homozygous diploid, competitive growth, sensitive at the IC50 concentration of tebuconazole relative to wt PMID:32919014
- RIM20 (Rim20p): null, homozygous diploid, competitive growth, sensitive at the IC10 concentration of tebuconazole relative to wt PMID:32919014
- RIM21 (Rim21p): null, homozygous diploid, competitive growth, sensitive at the IC20 concentration of tebuconazole relative to wt PMID:32919014
- RML2 (mitochondrial 54S ribosomal protein uL2m RML2): null, homozygous diploid, competitive growth, sensitive at the IC50 concentration of tebuconazole relative to wt PMID:32919014
- RNY1 (ribonuclease T2): null, homozygous diploid, competitive growth, sensitive at the IC50 concentration of tebuconazole relative to wt PMID:32919014
- ROM1 (Rho family guanine nucleotide exchange factor ROM1): null, homozygous diploid, competitive growth, sensitive at the IC50 concentration of tebuconazole relative to wt PMID:32919014
- RPL34B (60S ribosomal protein eL34 RPL34B): null, homozygous diploid, competitive growth, sensitive at the IC10 concentration of tebuconazole relative to wt PMID:32919014
- RPL9A (60S ribosomal protein uL6 RPL9A): null, homozygous diploid, competitive growth, sensitive at the IC20 concentration of tebuconazole relative to wt PMID:32919014
- RPS14B (40S ribosomal protein uS11 RPS14B): null, homozygous diploid, competitive growth, sensitive at the IC50 concentration of tebuconazole relative to wt PMID:32919014
- RSM24 (mitochondrial 37S ribosomal protein mS35 RSM24): null, homozygous diploid, competitive growth, sensitive at the IC50 concentration of tebuconazole relative to wt PMID:32919014
- SCS7 (fatty acid alpha-hydroxylase): null, homozygous diploid, competitive growth, sensitive at the IC50 concentration of tebuconazole relative to wt PMID:32919014
- SEC7 (Arf family guanine nucleotide exchange factor SEC7): null, heterozygous diploid, competitive growth, sensitive at the IC50 concentration of tebuconazole relative to wt PMID:32919014
- SIP18 (Sip18p): null, homozygous diploid, competitive growth, sensitive at the IC10 concentration of tebuconazole relative to wt PMID:32919014
- SLM1 (phosphatidylinositol 4,5-bisphosphate-binding protein): null, homozygous diploid, competitive growth, sensitive at the IC10 concentration of tebuconazole relative to wt PMID:32919014
- SPO13 (Spo13p): null, homozygous diploid, competitive growth, sensitive at the IC50 concentration of tebuconazole relative to wt PMID:32919014
- TCM62 (Tcm62p): null, homozygous diploid, competitive growth, sensitive at the IC50 concentration of tebuconazole relative to wt PMID:32919014
- TEX1 (Tex1p): null, homozygous diploid, competitive growth, sensitive at the IC50 concentration of tebuconazole relative to wt PMID:32919014
- TMA46 (translation machinery-associated protein TMA46): null, homozygous diploid, competitive growth, sensitive at the IC50 concentration of tebuconazole relative to wt PMID:32919014
- TMS1 (Tms1p): null, homozygous diploid, competitive growth, sensitive at the IC50 concentration of tebuconazole relative to wt PMID:32919014
- TRP2 (anthranilate synthase TRP2): null, homozygous diploid, competitive growth, sensitive at the IC10 concentration of tebuconazole relative to wt PMID:32919014
- TRP3 (bifunctional anthranilate synthase/indole-3-glycerol-phosphate synthase): null, homozygous diploid, competitive growth, sensitive at the IC10 concentration of tebuconazole relative to wt PMID:32919014
- TRP4 (anthranilate phosphoribosyltransferase): null, homozygous diploid, competitive growth, sensitive at the IC20 concentration of tebuconazole relative to wt PMID:32919014
- UBR2 (putative ubiquitin-protein ligase UBR2): null, homozygous diploid, competitive growth, sensitive at the IC20 concentration of tebuconazole relative to wt PMID:32919014
- UTR1 (NADH/NAD(+) kinase): null, homozygous diploid, competitive growth, sensitive at the IC10 concentration of tebuconazole relative to wt PMID:32919014
- YBL073W: null, heterozygous diploid, competitive growth, sensitive at the IC50 concentration of tebuconazole relative to wt PMID:32919014
- YBL100W-C (uncharacterized protein): null, homozygous diploid, competitive growth, sensitive at the IC50 concentration of tebuconazole relative to wt PMID:32919014
- YBR116C: null, homozygous diploid, competitive growth, sensitive at the IC50 concentration of tebuconazole relative to wt PMID:32919014
- YCL046W: null, homozygous diploid, competitive growth, sensitive at the IC50 concentration of tebuconazole relative to wt PMID:32919014
- YEL008W (uncharacterized protein): null, homozygous diploid, competitive growth, sensitive at the IC50 concentration of tebuconazole relative to wt PMID:32919014
- YER066C-A: null, homozygous diploid, competitive growth, sensitive at the IC50 concentration of tebuconazole relative to wt PMID:32919014
- YGL132W: null, homozygous diploid, competitive growth, sensitive at the IC50 concentration of tebuconazole relative to wt PMID:32919014
- YGL138C (uncharacterized protein): null, homozygous diploid, competitive growth, sensitive at the IC50 concentration of tebuconazole relative to wt PMID:32919014
- YGR137W: null, homozygous diploid, competitive growth, sensitive at the IC50 concentration of tebuconazole relative to wt PMID:32919014
- YGR176W: null, homozygous diploid, competitive growth, sensitive at the IC10 concentration of tebuconazole relative to wt PMID:32919014
- YHR049C-A: null, homozygous diploid, competitive growth, sensitive at the IC20 concentration of tebuconazole relative to wt PMID:32919014
- YKL096C-B (uncharacterized protein): null, homozygous diploid, competitive growth, sensitive at the IC50 concentration of tebuconazole relative to wt PMID:32919014
- YLR169W: null, homozygous diploid, competitive growth, sensitive at the IC10 concentration of tebuconazole relative to wt PMID:32919014
- YLR171W: null, homozygous diploid, competitive growth, sensitive at the IC50 concentration of tebuconazole relative to wt PMID:32919014
- YLR279W: null, homozygous diploid, competitive growth, sensitive at the IC50 concentration of tebuconazole relative to wt PMID:32919014
- YML018C (uncharacterized protein): null, homozygous diploid, competitive growth, sensitive at the IC50 concentration of tebuconazole relative to wt PMID:32919014
- YMR031W-A: null, homozygous diploid, competitive growth, sensitive at the IC50 concentration of tebuconazole relative to wt PMID:32919014
- YNL190W (uncharacterized protein): null, homozygous diploid, competitive growth, sensitive at the IC50 concentration of tebuconazole relative to wt PMID:32919014
- YOL024W (uncharacterized protein): null, homozygous diploid, competitive growth, sensitive at the IC50 concentration of tebuconazole relative to wt PMID:32919014
- YOR169C: null, heterozygous diploid, competitive growth, sensitive at the IC50 concentration of tebuconazole relative to wt PMID:32919014
- YPR059C: null, homozygous diploid, competitive growth, sensitive at the IC50 concentration of tebuconazole relative to wt PMID:32919014

Parent terms: is a resistance to chemicals: decreased
